Organism: Homo sapiens
Source: Gene Ontology annotations
Aspect: molecular function
Evidence codes: IDA direct assay; IEA electronic annotation; ISS sequence or structural similarity

Genes annotated directly (2):
- EXTL2 (exostosin like glycosyltransferase 2): enables, IDA PMID:10318803; IEA; ISS
- EXTL3 (exostosin like glycosyltransferase 3): enables, IDA PMID:11390981; IDA PMID:35676258; IEA

GO term: glucuronyl-galactosyl-proteoglycan 4-alpha-N-acetylglucosaminyltransferase activity
Catalysis of the reaction: 3-O-(beta-D-GlcA-(1->3)-beta-D-Gal-(1->3)-beta-D-Gal-(1->4)-beta-D-Xyl)-L-seryl-[protein] + UDP-N-acetyl-alpha-D-glucosamine = 3-O-(alpha-D-GlcNAc-(1->4)-beta-D-GlcA-(1->3)-beta-D-Gal-(1->3)-beta-D-Gal-(1->4)-beta-D-Xyl)-L-seryl-[protein] + H+ + UDP.
Identifier: GO:0001888
Parent terms: is a acetylglucosaminyltransferase activity
